phosphatidylinositol lysophospholipase A1 activity
Gallus gallus, Gene Ontology annotations

Catalysis of the reaction: a 1-acyl-sn-glycero-3-phospho-(1D-myo-inositol) + H2O = sn-glycero-3-phospho-1D-myo-inositol + a fatty acid + H+.

Identifier: GO:0120561
Synonyms: phosphatidylinositol lysophospholipase A1-type activity
Parent terms: is a lysophospholipase A1 activity
Aspect: molecular function
Evidence codes: IEA electronic annotation

Genes annotated directly (1):
- ABHD12 (abhydrolase domain containing 12): enables, IEA
